# histone H4K16 acetyltransferase activity

Organism: Sus scrofa
Source: Gene Ontology annotations
Aspect: molecular function
Evidence codes: IBA biological aspect of ancestor; IEA electronic annotation

Catalysis of the reaction: acetyl-CoA + histone H4 L-lysine (position 16) = CoA + histone H4 N6-acetyl-L-lysine (position 16). This reaction represents the addition of an acetyl group to the lysine at position 16 of histone H4.

Genes annotated directly (3):
- ING3 (inhibitor of growth family member 3): enables, IEA
- KAT5 (lysine acetyltransferase 5): enables, IBA; IEA
- KAT8 (lysine acetyltransferase 8): enables, IBA; IEA

Identifier: GO:0046972
Synonyms: histone acetylase activity (H4-K16 specific); histone acetyltransferase activity (H4-K16 specific); histone lysine acetyltransferase activity (H4-K16 specific)
Parent terms: is a histone H4 acetyltransferase activity
